Organism: Mus musculus
Source: miEAA, miRBase Seed family mature

microRNAs (1):
mmu-miR-6391

microRNA set: GAGGCAC
